anatid alphaherpesvirus 1: curated Gene Ontology annotations
Source: UniProt-GOA
Evidence codes: IDA direct assay

host cell nucleus (cellular component, GO:0042025)
- UL54: part of, IDA PMID:26606920
